# Dyslipidemias

Organism: Homo sapiens
Source: Enrichr library DisGeNET
Set type: genes associated with a disease
Resource: https://www.disgenet.org

Genes (215):
ABCA1, ABCB1, ABCG5, ACE, ACLY, ACP1, ACSM3, ADA, ADIPOQ, ADRB2, ADRB3, AGT, AGTR1, AHR, AHSG, AKT2, ALB, ANGPT2, ANGPTL3, ANGPTL4, AOPEP, APOA1, APOA4, APOA5, APOB,
APOC2, APOC3, APOE, AR, ATP7B, AWAT1, BSCL2, C3, CAV1, CAV3, CCN3, CD36, CETP, CLOCK, CNBP, CNR1, CPB2, CRABP2, CRP, CXCL12, CXCL8, CYBB, CYP11B2, CYP2J2, CYP7A1,
DAG1, DGAT2, DNAH11, DPP4, DYM, EEF1A2, ENHO, ENPP1, ENPP2, ESR1, ESR2, F7, FAAH, FABP2, FABP4, FADS1, FADS2, FAIM2, FOXC2, FOXO1, G6PC1, GCG, GCK, GCKR, GLRX,
GNB3, GOT2, GPR162, GPX1, GRN, GSTK1, HCAR2, HGF, HMGCR, HMOX1, HNF1A, HP, HPGDS, ID2, IFNL3, IL10, IL12A, IL12RB1, IL6, INSIG2, INSR, IRF5, IRS1, KLF14, KLF15,
KRT16, LCAT, LDLR, LEP, LEPR, LIPA, LIPC, LIPE, LIPG, LMNA, LPA, LPL, LRP1, LTA, LTBR, LTF, MACO1, MAFB, MAP2K1, MIA3, MIR122, MIR130A, MIR146A, MIR148A, MIR195,
MIR27B, MIR34A, MIR509-1, MKKS, MMEL1, MRAS, MSMO1, MSRA, MT-TE, MT-TK, MT-TL1, MT1B, MTHFR, MTTP, MYLIP, MYLK, NEIL1, NOS3, NPY, NPY5R, NR1H3, NR1H4, NR1I2, NR3C1, OR10A4,
OSBPL10, PASK, PCSK1, PCSK9, PKD1, PLAT, PLG, PLTP, POMC, PON1, POU2AF1, PPARA, PPARD, PPARG, PTGDS, PTGS2, PTPN1, RBP4, RENBP, RETN, RORA, RXRA, RXRG, SCARB1, SCD,
SERPINA13P, SERPINE1, SIK3, SLC30A8, SLCO1B1, SLCO6A1, SMG1, SOAT2, SOCS3, SOD2, SORT1, SPARC, SPIB, SREBF1, SULF2, TBC1D9, TCF7L2, THBS1, TIMD4, TLR2, TLR4, TM6SF2, TNF, TNFSF15, TNNT1,
TNPO3, TPD52, TXNIP, UBIAD1, UBL5, UCP3, USF1, VCAM1, VNN1, WWOX, XBP1, XPR1, XRCC4, ZBTB7C, ZNF202
